# CFLAR

Organism: Homo sapiens
Source: Harmonizome dataset Pathway Commons Protein-Protein Interactions
Set type: interacting protein
Association: protein-protein associations from low-throughput or high-throughput protein-protein interaction data
Measurement: association by data aggregation

CASP8 and FADD-like apoptosis regulator. The protein encoded by this gene is a regulator of apoptosis and is structurally similar to caspase-8. However, the encoded protein lacks caspase activity and appears to be itself cleaved into two peptides by caspase-8. Several transcript variants encoding different isoforms have been found for this gene, and partial evidence for several more variants exists. [provided by RefSeq, Feb 2011] (NCBI Entrez Gene Database, 8837)

Genes (69):
AARSD1 AKT1 ATG3 BCL2L1 BIRC2 BIRC3 CACYBP CASP10 CASP2 CASP3 CASP6 CASP7 CASP8 CBLB CDC37 CUL3 DAXX DEDD DEDD2 DOK2 EIF3F EPPK1 FADD FAS FASLG
FBL FKBPL FSCN1 HNRNPL HSP90AA1 IKBKB ITCH MAP2K1 MAP2K4 MAP2K7 MAP3K14 MIF NFKB1 NOD1 NUDCD3 OTUD7B PRKCA PRKCB PSEN2 PSMD2 RADIL RAF1 RIPK1 RIPK2 RPS29
SF3B1 SF3B3 SMAD3 SPATS1 SQSTM1 STUB1 SUN2 TNFRSF10A TNFRSF10B TNFSF10 TP53 TRADD TRAF1 TRAF2 TRAF3 TUFM UBC USP15 XRCC6

Link: http://www.ncbi.nlm.nih.gov/gene/8837
